Organism: Homo sapiens
Source: Harmonizome dataset NURSA Protein-Protein Interactions
Set type: interacting protein
Association: protein-protein associations by co-occurrence of proteins in complexes recovered using IP-MS
Measurement: protein complex by immuno-precipitation followed by mass spectrometry

Genes (2):
- TFDP1 (transcription factor Dp-1)
- RBL2 (RB transcriptional corepressor like 2)

Gene set: E2F4
E2F transcription factor 4, p107/p130-binding. The protein encoded by this gene is a member of the E2F family of transcription factors. The E2F family plays a crucial role in the control of cell cycle and action of tumor suppressor proteins and is also a target of the transforming proteins of small DNA tumor viruses. The E2F proteins contain several evolutionally conserved domains found in most members of the family. These domains include a DNA binding domain, a dimerization domain which determines interaction with the differentiation regulated transcription factor proteins (DP), a transactivation domain enriched in acidic amino acids, and a tumor suppressor protein association domain which is embedded within the transactivation domain. This protein binds to all three of the tumor suppressor proteins pRB, p107 and p130, but with higher affinity to the last two. It plays an important role in the suppression of proliferation-associated genes, and its gene mutation and increased expression may be associated with human cancer. [provided by RefSeq, Jul 2008] (NCBI Entrez Gene Database, 1874)
Link: http://www.ncbi.nlm.nih.gov/gene/1874
